Set: meiotic sister chromatid cohesion (GO:0051177)
Species: Caenorhabditis elegans
Database: WormEnrichr library Coexpression Predicted GO Biological Process 2018
Set type: genes predicted for the term from their co-expression with genes already linked to it

Genes (150):
- ani-1 (Anillin-like protein 1)
- apc-1 (Anaphase-promoting complex subunit 1)
- apc-17 (Anaphase-promoting complex subunit 1)
- apr-1 (Adenomatous polyposis coli protein;Adenomatous polyposis coli protein-related protein 1)
- aspm-1 (Calponin-homology (CH) domain-containing protein)
- athp-2 (Bromodomain adjacent to zinc finger domain protein 1A)
- atl-1 (Serine/threonine-protein kinase ATR;non-specific serine/threonine protein kinase)
- atm-1 (Serine/threonine-protein kinase ATM)
- bmk-1 (Kinesin-like protein)
- cdt-2 (WD_REPEATS_REGION domain-containing protein)
- cep-1 (Transcription factor cep-1)
- cid-1 (4Fe-4S ferredoxin-type domain-containing protein)
- cku-70 (Ku domain-containing protein)
- clk-2 (Telomere length regulation protein clk-2)
- cmtr-1 (Cap-specific mRNA (nucleoside-2'-O-)-methyltransferase 1)
- coh-4 (Rad21/Rec8-like protein C-terminal eukaryotic domain-containing protein)
- crml-1 (CARMIL pleckstrin homology domain-containing protein)
- cye-1 (G1/S-specific cyclin-E)
- czw-1 (Centromere/kinetochore protein zw10 homolog)
- dcr-1 (Death-promoting deoxyribonuclease)
- dhc-1 (Dynein heavy chain, cytoplasmic)
- dna-2 (DNA replication ATP-dependent helicase/nuclease DNA2)
- dog-1 (Helicase ATP-binding domain-containing protein)
- drh-3 (Helicase ATP-binding domain-containing protein)
- drp-1 (Dynamin-1-like protein drp-1)
- drsh-1 (Ribonuclease 3)
- ect-2 (Protein ECT2)
- efl-1 (E2F/DP family winged-helix DNA-binding domain-containing protein)
- ego-1 (RNA-directed RNA polymerase)
- elpc-1 (Elongator complex protein 1)
- emb-5 (Suppressor of Ty 6 homolog)
- eri-1 (3'-5' exonuclease eri-1)
- F25G6.9 (Signal recognition particle 14 kDa protein)
- F52C6.3 (Ubiquitin-like domain-containing protein)
- F56D2.2 (RBR-type E3 ubiquitin transferase)
- fcd-2 (FANCD2)
- gcn-2 (Eukaryotic translation initiation factor 2-alpha kinase gcn-2)
- glp-1 (glp-1/Notch intracellular domain)
- gon-4 (GON-4-like protein)
- hat-1 (Histone acetyltransferase type B catalytic subunit)
- hcf-1 (Host cell factor homolog hcf-1)
- hcp-1 (HoloCentric chromosome binding Protein)
- hcp-2 (HoloCentric chromosome binding Protein)
- hcp-4 (HoloCentric chromosome binding Protein)
- hcp-6 (Condensin-2 complex subunit hcp-6)
- him-1 (Structural maintenance of chromosomes protein 1)
- him-17 (High Incidence of Males (increased X chromosome loss))
- him-6 (RecQ-like DNA helicase blm-1)
- hira-1 (Protein HIRA;Protein HIRA-like C-terminal domain-containing protein)
- hrde-1 (Argonaute protein hrde-1)
- hsr-9 (Protein hsr-9)
- htp-3 (HORMA domain-containing protein)
- icp-1 (Inner centromere protein ARK-binding domain-containing protein)
- ifet-1 (Translational repressor ifet-1)
- imb-3 (Importin N-terminal domain-containing protein)
- immt-2 (MICOS complex subunit MIC60-2)
- ints-1 (Integrator complex subunit 1 RPB2-binding domain-containing protein)
- ints-2 (INTegrator complex Subunit homolog)
- isw-1 (Chromatin-remodeling complex ATPase chain isw-1)
- K12D12.5 (RNase H domain-containing protein)
- klp-18 (Kinesin motor domain-containing protein)
- klp-19 (Kinesin-like protein klp-19)
- lem-3 (Ankyrin repeat and LEM domain-containing protein 1 homolog)
- let-363 (Target of rapamycin homolog)
- lex-1 (Tat-binding homolog 7)
- lin-13 (Zinc finger protein lin-13)
- lin-35 (Retinoblastoma-like protein homolog lin-35)
- lin-5 (Spindle apparatus protein lin-5)
- mat-1 (Cell division cycle protein 27 homolog)
- mcm-10 (Protein MCM10 homolog)
- mdf-1 (uncharacterized protein)
- mel-28 (Protein mel-28)
- mes-4 (Histone-lysine N-methyltransferase mes-4)
- met-2 (Histone-lysine N-methyltransferase met-2)
- mre-11 (Double-strand break repair protein mre-11)
- msh-2 (DNA mismatch repair proteins mutS family domain-containing protein)
- msh-5 (MutS protein homolog 5)
- msh-6 (DNA mismatch repair protein)
- mtr-4 (mRNA transport homolog 4)
- mus-101 (BRCT domain-containing protein)
- mut-7 (Exonuclease mut-7)
- nasp-2 (Tetratricopeptide SHNi-TPR domain-containing protein)
- nfi-1 (Nuclear factor I family protein)
- nmy-2 (Myosin-11)
- nop-1 (Pseudocleavage protein nop-1)
- nos-1 (Nanos-type domain-containing protein)
- npp-10 (Nuclear pore complex protein Nup98)
- npp-14 (Nuclear pore complex protein 14)
- npp-15 (Nuclear pore complex protein 15)
- npp-21 (TPR_MLP1_2 domain-containing protein)
- npp-3 (Nuclear Pore complex Protein)
- npp-5 (Nuclear pore complex protein 5)
- npp-6 (NUP160 middle TPR domain-containing protein)
- npp-8 (Nucleoporin Nup133/Nup155-like C-terminal domain-containing protein;Nucleoporin Nup133/Nup155-like N-terminal domain-containing protein;Nucleoporin_N domain-containing protein)
- ntl-2.2 (NOT2/NOT3/NOT5 C-terminal domain-containing protein)
- orc-1 (Origin recognition complex subunit 1)
- par-4 (Serine/threonine-protein kinase par-4)
- parg-1 (Poly(ADP-ribose) glycohydrolase 1;poly(ADP-ribose) glycohydrolase)
- pash-1 (DRBM domain-containing protein)
- plk-1 (Serine/threonine-protein kinase plk-1)
- pold-1 (DNA polymerase delta catalytic subunit)
- pole-1 (DNA polymerase epsilon catalytic subunit)
- polq-1 (DNA polymerase theta)
- prg-1 (Piwi-like protein 1)
- prp-8 (Pre-mRNA-splicing factor 8 homolog)
- puf-8 (PUM-HD domain-containing protein)
- rad-50 (DNA repair protein rad-50;Zinc-hook domain-containing protein)
- rcor-1 (REST corepressor rcor-1)
- rcq-5 (ATP-dependent DNA helicase)
- rga-3 (Rho-GAP domain-containing protein)
- rgr-1 (Mediator of RNA polymerase II transcription subunit 14)
- rict-1 (RICTOR_N domain-containing protein;Rapamycin-insensitive companion of mTOR domain-containing protein)
- rod-1 (Kinetochore-associated protein rod-1)
- rpn-2 (26S proteasome non-ATPase regulatory subunit 1)
- rrf-3 (RNA-directed RNA polymerase)
- rtel-1 (Regulator of telomere elongation helicase 1 homolog)
- scc-1 (Sister chromatid cohesion protein 1)
- scc-2 (Nipped-B-like protein scc-2)
- scc-3 (Cohesin subunit scc-3)
- sep-1 (Separin homolog sep-1)
- sftb-1 (Splicing factor 3B subunit 1 domain-containing protein)
- sin-3 (Paired amphipathic helix protein sin-3)
- smc-4 (Structural maintenance of chromosomes protein 4)
- smgl-2 (ATP-dependent RNA helicase DHX34)
- spd-2 (Spindle-defective protein 2)
- spd-5 (Spindle-defective protein 5)
- spr-5 (Lysine-specific histone demethylase 1)
- spt-16 (FACT complex subunit spt-16)
- srgp-1 (Rho-GAP domain-containing protein)
- T16G12.6 (Exportin-T)
- tbc-2 (PH domain-containing protein)
- tbcd-1 (Tubulin-specific chaperone D)
- tbck-1 (TBC domain-containing protein kinase-like protein)
- thoc-2 (THO complex subunit 2)
- tim-1 (Protein timeless homolog)
- top-2 (DNA topoisomerase 2 top-2)
- tpp-2 (Tripeptidyl-peptidase 2)
- tra-2 (Sex-determining transformer protein 2)
- trr-1 (Transcription-associated protein 1)
- uba-2 (SUMO-activating enzyme subunit uba-2)
- ubq-1 (Ubiquitin-related)
- ubr-5 (E3 ubiquitin-protein ligase UBR5)
- vps-18 (Vacuolar protein sorting-associated protein 18 homolog)
- wee-1.3 (Membrane-associated tyrosine- and threonine-specific cdc2-inhibitory kinase wee-1.3)
- wrn-1 (ATP-dependent helicase wrn-1)
- xpc-1 (XPC (Xeroderma Pigmentosum group C) DNA repair gene homolog)
- xpf-1 (DNA repair endonuclease XPF)
- zen-4 (Kinesin-like protein)
- zyg-12 (Zygote defective protein 12)
- zyg-9 (Zygote defective protein 9)
